Organism: Mus musculus
Source: Gene Ontology annotations
Aspect: molecular function
Further genes annotated only to more specific terms: 1091
Evidence codes: IEA electronic annotation; ISO sequence orthology; ISS sequence or structural similarity

Genes annotated directly (3):
- Sncb (synuclein, beta): enables, IEA; ISO
- Ppp1ca (protein phosphatase 1 catalytic subunit alpha): enables, ISS; IEA; ISO
- Rida (reactive intermediate imine deaminase A homolog): enables, ISO

Genes annotated directly: enables, IEA (16):
Sntn, Crnn, S100g, Aplp1, Tchhl1, S100a7a, App, S100a3, Rptn, Alkbh8, S100a4, Hrnr, S100a5, Flg2, Aplp2, Tchh

GO term: transition metal ion binding
Binding to a transition metal ions; a transition metal is an element whose atom has an incomplete d-subshell of extranuclear electrons, or which gives rise to a cation or cations with an incomplete d-subshell. Transition metals often have more than one valency state. Biologically relevant transition metals include vanadium, manganese, iron, copper, cobalt, nickel, molybdenum and silver.
Identifier: GO:0046914
Parent terms: is a metal ion binding
Child terms with annotated genes: iron ion binding (209); copper ion binding (68); zinc ion binding (770); nickel cation binding (10); manganese ion binding (69); molybdenum ion binding (7); mercury ion binding (9); cadmium ion binding (6); cobalt ion binding (9)
